Gene list: cad
Organism: Homo sapiens
Source: Harmonizome dataset GeneRIF Biological Term Annotations
Set type: biological term
Association: gene-biological term associations from literature-supported statements describing functions of genes
Measurement: association by literature curation
Thickening and loss of elasticity of the CORONARY ARTERIES, leading to progressive arterial insufficiency (CORONARY DISEASE).. Pathological processes of CORONARY ARTERIES that may derive from a congenital abnormality, atherosclerotic, or non-atherosclerotic cause.|Narrowing of the coronary arteries due to fatty deposits inside the arterial walls.|An imbalance between myocardial functional requirements and the capacity of the CORONARY VESSELS to supply sufficient blood flow. It is a form of MYOCARDIAL ISCHEMIA (insufficient blood supply to the heart muscle) caused by a decreased capacity of the coronary vessels. (Experimental Factor Ontology, EFO_0000378)

Genes (206):
ABCA1, ABCB1, ABCG1, ACE, ACTA2, ADAMTS7, ADIPOQ, ADIPOR1, ADIPOR2, ADIPQTL3, ADM, ADRB1, ADRB2, AGER, AGT, AGTR1, AHSG, ALDH2, ALOX5AP, AMPD1, APOA1, APOA5, APOB, APOC3, APOE,
APPL1, APPL2, ARID5B, BCHE, BDNF, BRAP, C5AR2, CAD, CALD1, CASP3, CASQ2, CCL11, CCL2, CCL5, CCR2, CCR5, CD36, CD40, CD93, CDK14, CDKN2B, CDKN2B-AS1, CELSR2, CETP, CFH,
CHI3L1, CHIT1, CLOCK, CR1, CRP, CTSK, CX3CR1, CXCL16, CXCL8, CXCR1, CXCR2, CYBA, CYP17A1, CYP19A1, CYP1A1, CYP27A1, CYP2C19, CYP2J2, CYP4A11, CYP7A1, DFFB, DNASE1L3, ECE1, EDN1, EPAS1,
ERCC2, ESR1, F12, F2, F5, F7, FABP4, FABP5, FASLG, FCGR3A, FGF21, FGF4, FGFR4, GATA2, GCK, GDF15, GHRL, GJA4, GJA5, GSTM1, GSTP1, GSTT1, GZMM, HABP2, HIF1A,
HIF1AN, HLA-DRB1, HMGB1, HMGCR, HMOX1, HNF1A, HSPA2, ICAM1, IGF1, IL10, IL1A, IL1B, IL1RN, IL34, IL6, IRAK1, ITGA2, ITGB3, ITLN1, KIF6, KL, LDLR, LEP, LIPA, LIPC,
LIPG, LPA, LPL, LRP6, LRP8, MASP2, MEF2A, MIA3, MIR146A, MLST8, MLXIPL, MMP2, MMP3, MMP9, MPO, MRAS, MRTFA, MTAP, MTHFR, NAMPT, NFKB1, NOS3, NPPA, NPPB, NPR1,
NR3C1, NRG1, NUMA1, OLR1, P2RY1, P2RY12, PAPPA, PARP1, PCSK9, PHACTR1, PLA2G5, PLA2G7, PLAT, PON1, PON2, PPARG, PRKG1, PSRC1, PTGS2, PTPN1, PTPN22, RAD9A, RARRES2, RBP4, REN,
RETN, ROCK1, ROS1, S100A12, SCARB1, SELE, SELP, SELPLG, SERPINE1, SFRP5, SIRT1, SOD2, SPP1, ST6GALNAC5, TERT, TLR1, TLR4, TNC, TNF, TNFAIP3, TNFRSF11B, TNFSF12, TP53, TRAF6, TREM1,
UGT1A1, VCAM1, VDR, VEGFA, VKORC1, XRCC1
